Mexiletine
Homo sapiens, DSigDB

Evidence: text mining of abstracts

Genes named with it (4):
- CYP2C8 (cytochrome P450 family 2 subfamily C member 8): PMID 19789372, 20372009, 20372009, 22879383, 22879383
- HK1 (hexokinase 1): PMID 21705349, 24206565, 19996378, 21054337, 23998552
- SCN5A (sodium voltage-gated channel alpha subunit 5): PMID 23518063, 22360817, 22360817, 20197117, 24613995, 24613995
- SCN9A (sodium voltage-gated channel alpha subunit 9): PMID 20959280, 22170168, 22170168, 24188048, 23383113
